# Alobar Holoprosencephaly

Organism: Homo sapiens
Source: DisGeNET, curated associations
Class: Congenital Abnormality

Associated genes (15):
- GAS1 (growth arrest specific 1): score 0.50; CTD, ORPHANET; 1 papers
- GLI2 (GLI family zinc finger 2): score 0.50; CTD, ORPHANET; 1 papers
- NODAL (nodal growth differentiation factor): score 0.50; CTD, ORPHANET; 1 papers
- SHH (sonic hedgehog signaling molecule): score 0.50; CTD, ORPHANET; 4 papers
- SIX3 (SIX homeobox 3): score 0.50; CTD, ORPHANET; 1 papers
- CRIPTO (cripto, EGF-CFC family member): score 0.50; CTD, ORPHANET; 1 papers
- TGIF1 (TGFB induced factor homeobox 1): score 0.50; CTD, ORPHANET; 1 papers
- PTCH1 (patched 1): score 0.40; ORPHANET; 0 papers
- FGF8 (fibroblast growth factor 8): score 0.30; ORPHANET; 0 papers
- ZIC2 (Zic family zinc finger 2): score 0.30; ORPHANET; 0 papers
- FOXH1 (forkhead box H1): score 0.30; ORPHANET; 0 papers
- DLL1 (delta like canonical Notch ligand 1): score 0.30; ORPHANET; 0 papers
- CDON (cell adhesion associated, oncogene regulated): score 0.30; ORPHANET; 0 papers
- TWSG1 (twisted gastrulation BMP signaling modulator 1): score 0.30; CTD; 1 papers
- DISP1 (dispatched RND transporter family member 1): score 0.30; ORPHANET; 0 papers

UMLS: C0431363
